Listeria monocytogenes serotype 4b str. CLIP 80459: curated Gene Ontology annotations
Source: UniProt-GOA
Evidence codes: ISS sequence or structural similarity

glycerol kinase activity (molecular function, GO:0004370)
- glpK (Glycerol kinase): enables, ISS

glycerol metabolic process (biological process, GO:0006071)
- glpK: involved in, ISS

extracellular region (cellular component, GO:0005576)
- hly (Listeriolysin O): located in, ISS

host cell membrane (cellular component, GO:0033644)
- hly: located in, ISS

host cell plasma membrane (cellular component, GO:0020002)
- hly: located in, ISS
